Organism: Mus musculus
Source: Enrichr library MGI Mammalian Phenotype Level 4 2024
Set type: genes associated with a phenotype
Resource: http://www.informatics.jax.org/

Genes (9):
Slc12a7, Cys1, Tmprss3, Fgfr1, Col11a1, Clrn1, Pou4f3, Kcne1, Acan

Gene set: Absent Cochlear Outer Hair Cells MP:0004403
